3'-phospho-5'-adenylyl sulfate transmembrane transport
Bos taurus, Gene Ontology annotations

The process in which 3'-phospho-5'-adenylyl sulfate is transported across a membrane.

Identifier: GO:1902559
Synonyms: 3'-phosphoadenosine 5'-phosphosulfate transmembrane transport
Parent terms: is a 3'-phosphoadenosine 5'-phosphosulfate transport; is a purine-containing compound transmembrane transport; is a nucleotide transmembrane transport
Aspect: biological process
Evidence codes: IEA electronic annotation

Genes annotated directly (1):
- SLC35B3 (solute carrier family 35 member B3): involved in, IEA
